# PMC2774790__F6

Organism: Homo sapiens
Source: Harmonizome dataset PFOCR Pathway Figure Associations 2023
Set type: pathway

Proteome Profile of Functional Mitochondria from Human Skeletal Muscle Using One-Dimensional Gel Electrophoresis and HPLC-ESI-MS/MS (Pathway Figure Optical Character Recognition, )

Genes (31):
- ACADVL (acyl-CoA dehydrogenase very long chain)
- ECHS1 (enoyl-CoA hydratase, short chain 1)
- ACSL1 (acyl-CoA synthetase long chain family member 1)
- CS (citrate synthase)
- HADHA (hydroxyacyl-CoA dehydrogenase trifunctional multienzyme complex subunit alpha)
- ECH1 (enoyl-CoA hydratase 1)
- ACAA2 (acetyl-CoA acyltransferase 2)
- ACADM (acyl-CoA dehydrogenase medium chain)
- SUCLA2 (succinate-CoA ligase ADP-forming subunit beta)
- IDH3G (isocitrate dehydrogenase (NAD(+)) 3 non-catalytic subunit gamma)
- PDHA1 (pyruvate dehydrogenase E1 subunit alpha 1)
- DECR1 (2,4-dienoyl-CoA reductase 1)
- MDH2 (malate dehydrogenase 2)
- ACSL3 (acyl-CoA synthetase long chain family member 3)
- MDH1 (malate dehydrogenase 1)
- IDH2 (isocitrate dehydrogenase (NADP(+)) 2)
- HSD17B10 (hydroxysteroid 17-beta dehydrogenase 10)
- SDHA (succinate dehydrogenase complex flavoprotein subunit A)
- OGDH (oxoglutarate dehydrogenase)
- DLST (dihydrolipoamide S-succinyltransferase)
- SUCLG2 (succinate-CoA ligase GDP-forming subunit beta)
- ACADS (acyl-CoA dehydrogenase short chain)
- ACO2 (aconitase 2)
- HADH (hydroxyacyl-CoA dehydrogenase)
- HADHB (hydroxyacyl-CoA dehydrogenase trifunctional multienzyme complex subunit beta)
- SUCLG1 (succinate-CoA ligase GDP/ADP-forming subunit alpha)
- DLAT (dihydrolipoamide S-acetyltransferase)
- ACADSB (acyl-CoA dehydrogenase short/branched chain)
- CPT2 (carnitine palmitoyltransferase 2)
- CPT1B (carnitine palmitoyltransferase 1B)
- PDHB (pyruvate dehydrogenase E1 subunit beta)

Study: PMC2774790
Link: https://pfocr.wikipathways.org/figures/PMC2774790__F6.html
